Gene set: 17893858-Table3a
Species: Homo sapiens
Database: Harmonizome dataset GeneSigDB Published Gene Signatures
Study: PMID:17893858
Link: http://genesigdb.org/genesigdb/signaturedetail.jsp?signatureId=17893858-Table3a
Set type: PubMedID
Association: gene-PubMedID associations by PubMedID of publication reporting gene signature
Measurement: association by data aggregation

Genes (30):
- CDKN2C (cyclin dependent kinase inhibitor 2C)
- GBE1 (1,4-alpha-glucan branching enzyme 1)
- CBS (cystathionine beta-synthase)
- SYCP2 (synaptonemal complex protein 2)
- CDC7 (cell division cycle 7)
- MRAP2 (melanocortin 2 receptor accessory protein 2)
- ELP5 (elongator acetyltransferase complex subunit 5)
- DENND5B (DENN domain containing 5B)
- ALDOC (aldolase, fructose-bisphosphate C)
- ATP2C1 (ATPase secretory pathway Ca2+ transporting 1)
- TFDP2 (transcription factor Dp-2)
- PILRB (paired immunoglobin like type 2 receptor beta)
- PRKY (protein kinase Y-linked (pseudogene))
- EMILIN3 (elastin microfibril interfacer 3)
- NEURL1B (neuralized E3 ubiquitin protein ligase 1B)
- FAXC (failed axon connections homolog, metaxin like GST domain containing)
- RFC4 (replication factor C subunit 4)
- METTL4 (methyltransferase 4, N6-adenosine)
- MCM2 (minichromosome maintenance complex component 2)
- LYPD6 (LY6/PLAUR domain containing 6)
- RBBP8 (RB binding protein 8, endonuclease)
- NCAPG2 (non-SMC condensin II complex subunit G2)
- IMPACT (impact RWD domain protein)
- TSHZ2 (teashirt zinc finger homeobox 2)
- PSIP1 (PC4 and SRSF1 interacting protein 1)
- PIMREG (PICALM interacting mitotic regulator)
- LEMD1 (LEM domain containing 1)
- GNS (glucosamine (N-acetyl)-6-sulfatase)
- MAP9 (microtubule associated protein 9)
- STAG3 (STAG3 cohesin complex component)
